Organism: Homo sapiens
Source: Enrichr library Virus-Host PPI P-HIPSTer 2020
Set type: human proteins that interact, or are predicted to interact, with a virus or viral protein
Resource: http://phipster.org/

Genes (95):
PPP1R12A, ILK, NFKBIE, ANKRD49, DTX3, ASB11, VSIG8, GRB2, INVS, ASB14, CTTNBP2, ZDHHC13, RBL1, BRCA1, ATM, IGSF8, NFKB1, ANKRD13C, TNKS, ANKRD61, ASB10, PFAS, ESPN, FEM1B, EHMT2,
ANK3, BCAN, TANC2, ASB12, ASB18, ANKRD52, HACE1, TNNI3K, ASB3, UBC, CDKN2A, DIAPH1, RB1, ANKRD26, STAT3, FN1, TRIM28, CTNNB1, ANKK1, ICOSLG, ANKRD33B, CXADR, ANK1, ASB15, CLMP,
BARD1, ANKRD37, EZR, ANKHD1, TNKS2, ANKMY2, BTNL2, ANKRD66, NOTCH1, HAPLN4, ANKRD27, VTCN1, ASB5, PPP1R16B, ANKRD30B, STAT1, RAD23B, USH1G, VCAM1, ANKRD28, ANKRD60, ASB13, BAG3, FEM1C, CSNK2A1,
RBL2, ASB7, FANK1, SRPK2, CASKIN1, ANKRD55, AGAP1, ANK2, SRC, ANKS1A, PPP1R16A, SMAD3, ASB6, MSN, FASLG, VSIG4, ANKRD44, ANKRD16, NFKBIA, VARS1

Set: Human adenovirus 28 fiber
